regulation of cell-matrix adhesion (GO:0001952)
Rattus norvegicus, miEAA, GO Annotations indirect mature

microRNAs (5):
- rno-miR-9a-5p
- rno-miR-34a-5p
- rno-miR-1-3p
- rno-miR-15b-5p
- rno-miR-16-5p
